Organism: Mus musculus
Source: CellMarker 2.0
Tissue: Prostate
Condition: normal

Marker genes (1):
- Scgb1a1 (secretoglobin, family 1A, member 1): experiment (PMID 32355025)

Cell type: Club cell (Clara cell), Prostate
Cell Ontology: CL:0000158
Papers: Regenerative potential of prostate luminal cells revealed by single-cell analysis. Science (New York, N.Y.) 2020 (PMID 32355025)
